# ZNF879 (zinc finger protein 879)

Organism: Homo sapiens
Source: ChEA3 tissue library, retina
Content: genes co-expressed with the factor in samples of this tissue

Co-expressed genes (300):
ZNF502, AASDH, ARMC8, ZNF510, PDIK1L, THAP9, FAM184A, RMND5A, RP11-213G2.3, ZBED8L, ZFP37, FZD3, ZNF10, ZNF354C, ZNF34, RLF, MACO1, TMEM244, ZNF214, EPM2A, ZFP2, ACVR2A, ZNF189, CRBN, ARL14EP,
ZNF454, ZNF654, AUH, GPBP1, METTL14, PPP4R3B, ZNF398, TOP2B, CCDC181, OSGEPL1, PCDHA11, ARL6, ZNF883, ARB2A, PHF3, CNOT6L, ZNF721, LZTFL1, ZNF197, COA5, MATCAP2, RBAK, REPS1, KMT5B, PCM1,
ZNF138, PKMP3, ZMYM2, RSBN1, ZBED8, ZBTB18, SP4, CTAGE3P, SAMTOR, STXBP5L, ZNF678, MAP4K3, TTC32, KIAA1958, GKAP1, XPA, RPL12P30, ZNF518B, TTC21B, RASGEF1B, AKT3, QTMAN, MATR3, CNOT7, NBEA,
EPC2, CLASP2, CSRNP3, RCOR3, PPP1R9A, CAPN7, WDR33, EPB41L5, MMD2, ZNF608, ZSCAN31, MARCHF1, C9orf72, PLCL2, GTF2I, MEIS1, KCNA3, IFT88, FBXO3, MSL2, ZBTB10, ZNF12, DOP1A, KDM5B, ZNF484,
GS1-304P7.2, SMIM13, ZNF638, ZSCAN26, N4BP2, GLCCI1, BTBD8, ZNF596, TADA1, JMY, EFCAB7, CXXC4, STRBP, AC125232.1, ZBTB44, AFTPH, NRCAM, COX20, NCOA2, NEK4, LCORL, ZXDC, MRLN, AMER2, MIOS,
ZNF644, ATF7IP, TRIM9, IQCB1, GDAP1, PCDHA13, TRAK1, CRB1, TRIM23, ZKSCAN7, WDR35, LCA5, CYP7B1, YTHDC1, IPMK, TET1, PRKACB, SETDB2, PABIR1, CSTF2T, CILK1, PAN3, PPIEL, USP47, FAM8A1,
GS1-304P7.1, FAM161A, PPM1A, EPM2AIP1, EMSY, ZNF572, ZNF292, POU2F1, ORMDL1, FRYL, SCRN3, PTPN4, GIN1, RFX3, ANGPTL1, ZFP62, RSBN1L, CH17-64J14.4, SSBP2, EML1, FAM89A, TSLIG2, RALGPS2, PCDHA3, ZNF141,
RP4-777O23.3, CHD7, CCDC191, PTPN13, NR1D2, SEC22A, SECISBP2, STAG1, ARID4B, CREB1, LARP1B, KCTD6, BEND5, WNT10A, EPB41, BMI1, TBCCD1, SLAIN1, TMEM170B, PTAR1, RP11-467H10.1, PPP1R21, STAU2, PHIP, PPFIA2,
TRAPPC13, CCDC89, USPL1, PAPOLG, VPS36, LAMTOR3, USP42, KBTBD3, NAA35, CADPS, HFM1, CCDC121, XPO4, ST7L, WDCP, RASA4CP, MED7, CDH12P2, UBXN10, RP11-3B12.4, SF3B1, ASNSD1, LEMD1, HSF2, P2RY1,
NEUROD1, SRPK2, CDADC1, KLHDC2, RCHY1, MAEL, RAB28, LZIC, PPM1L, ZBTB41, ZFYVE9, TTC23L, FBXW7, ZNF518A, ANKRD33B, PGBD4P3, TRAM1L1, ANKRD46, ADGRL3, TRIB2, FGF17, BRAF, SPAG8, CD207, ZNF33A,
RP11-562I5.1, CCNT2, ADGRB3, MED13L, COP1, PURG, BCLAF1, CWF19L2, ZDHHC17, RP11-863K10.4, NPY1R, PCDHB4, RIMBP2, RBM18, BAZ2B, BMAL1, EPHA3, C1QTNF3-AMACR, ATF2, PCDHB3, RP11-553K23.2, CAND1, CENPC, RP11-611L7.2, KBTBD7,
GRM8, DYRK2, MIER3, KAT2B, BHLHE22, TRDMT1, GPM6A, ZCCHC10, RPL21P54, RP11-327P2.7, RPL5P30, ZSCAN12, AGO4, DCLK2, FAM185A, RP4-635E18.9, CASD1, LATS1, ZFAND4, HADHAP1, CDC37L1, PTBP2, WDFY3, SAXO6, LYSMD1
